# G protein-coupled serotonin receptor activity

Organism: Mus musculus
Source: Gene Ontology annotations
Aspect: molecular function
Evidence codes: IBA biological aspect of ancestor; IDA direct assay; IEA electronic annotation; IMP mutant phenotype; ISO sequence orthology; ISS sequence or structural similarity; TAS traceable author statement

Combining with the biogenic amine serotonin and transmitting the signal across the membrane by activating an associated G-protein. Serotonin (5-hydroxytryptamine) is a neurotransmitter and hormone found in vertebrates and invertebrates.

Genes annotated directly (13):
- Htr1b (5-hydroxytryptamine (serotonin) receptor 1B): enables, IDA PMID:17325130; IEA; IBA; ISO
- Htr4 (5 hydroxytryptamine (serotonin) receptor 4): enables, IDA (part of G protein-coupled receptor signaling pathway; part of maintenance of gastrointestinal epithelium; part of mucus secretion; occurs in intestine goblet cell; occurs in plasma membrane) PMID:33299969; IEA; ISO; ISS; 1 more
- Htr2c (5-hydroxytryptamine (serotonin) receptor 2C): enables, IMP PMID:21835345; IEA; IBA; ISO; 1 more
- Drd4 (dopamine receptor D4): enables, IBA
- Htr5b (5-hydroxytryptamine (serotonin) receptor 5B): enables, IDA PMID:8450829; IEA; IBA
- Htr1d (5-hydroxytryptamine (serotonin) receptor 1D): enables, IDA PMID:1557407; IEA; IBA; ISO
- Htr2a (5-hydroxytryptamine (serotonin) receptor 2A): enables, IEA; IBA; ISO; ISO PMID:7582481
- Htr2b (5-hydroxytryptamine (serotonin) receptor 2B): enables, TAS PMID:10944220; IDA PMID:17325130; IEA; IBA; 2 more
- Htr1f (5-hydroxytryptamine (serotonin) receptor 1F): enables, IEA; ISS; IBA; ISO; 1 more
- Htr6 (5-hydroxytryptamine (serotonin) receptor 6): enables, IDA PMID:11406289; IEA; IBA; ISO
- Htr5a (5-hydroxytryptamine (serotonin) receptor 5A): enables, IEA; IBA; ISO; ISO PMID:7988681
- Htr7 (5-hydroxytryptamine (serotonin) receptor 7): enables, IDA PMID:8394987; IEA; IBA; ISO
- Htr1a (5-hydroxytryptamine (serotonin) receptor 1A): enables, IDA PMID:8254366; IMP PMID:9826725; IEA; IBA; 1 more

Identifier: GO:0004993
Synonyms: 5-HT receptor; 5-hydroxytryptamine receptor; G protein coupled serotonin receptor activity; G-protein coupled serotonin receptor activity
Parent terms: is a G protein-coupled amine receptor activity
Child terms with annotated genes: Gi/o-coupled serotonin receptor activity (6); Gq/11-coupled serotonin receptor activity (3)
